SPIRE2
Homo sapiens, miEAA, miRTarBase mature

microRNAs (28):
- hsa-miR-1247-3p
- hsa-miR-125a-3p
- hsa-miR-1470
- hsa-miR-1976
- hsa-miR-3137
- hsa-miR-331-3p
- hsa-miR-371a-5p
- hsa-miR-371b-5p
- hsa-miR-372-5p
- hsa-miR-373-5p
- hsa-miR-378a-5p
- hsa-miR-3934-5p
- hsa-miR-4279
- hsa-miR-4469
- hsa-miR-4667-3p
- hsa-miR-4722-3p
- hsa-miR-498-5p
- hsa-miR-5193
- hsa-miR-616-5p
- hsa-miR-6727-3p
- hsa-miR-6747-3p
- hsa-miR-6749-3p
- hsa-miR-6778-3p
- hsa-miR-6790-3p
- hsa-miR-6801-3p
- hsa-miR-6810-3p
- hsa-miR-6821-3p
- hsa-miR-764
